# long-chain fatty acid metabolic process (GO:0001676)

Organism: Caenorhabditis elegans
Source: WormEnrichr library GO Biological Process AutoRIF
Set type: genes linked to the term through PubMed papers that mention both

Genes (33):
abhd-5.1, acaa-2, acs-20, acs-22, asp-18, atgl-1, daf-12, daf-16, daf-2, daf-22, daf-7, dhs-28, elo-1, elo-2, elo-5, elo-6, F46C5.9, fat-3, fat-7, lbp-8, let-767, lys-7, mdt-15, mxl-3, ndg-4,
nhr-25, nhr-80, nhx-2, nrf-5, nrf-6, pept-1, sbp-1, ykt-6
